GO term: nuclear migration along microtubule
Species: Gallus gallus
Database: Gene Ontology annotations
Description: The directed movement of the nucleus along microtubules within the cell, mediated by motor proteins.
Identifier: GO:0030473
Synonyms: microtubule cytoskeleton-dependent nuclear positioning; microtubule cytoskeleton-dependent nucleus positioning; microtubule-dependent nuclear positioning; microtubule-dependent nucleus positioning; microtubule-mediated nuclear migration; nuclear migration, microtubule-mediated
Parent terms: is a nuclear migration; is a organelle transport along microtubule
Child terms with annotated genes: nucleokinesis involved in cell motility in cerebral cortex radial glia guided migration (2)
Aspect: biological process
Evidence codes: IBA biological aspect of ancestor

Genes annotated directly (3):
- ACTR1A (ARP1 actin-related protein 1 homolog A, centractin alpha): involved in, IBA
- DCTN2 (dynactin subunit 2): involved in, IBA
- TMEM201 (transmembrane protein 201): involved in, IBA

Further genes annotated to more specific terms (2):
- SUN1 (Sad1 and UNC84 domain containing 1)
- SUN2 (Sad1 and UNC84 domain containing 2)
